Organism: Arabidopsis thaliana
Source: Gene Ontology annotations
Aspect: molecular function
Evidence codes: IBA biological aspect of ancestor; IDA direct assay; IEA electronic annotation

Genes annotated directly (1):
- UPM1 (urophorphyrin methylase 1): enables, IDA PMID:9006913; IEA; IBA

GO term: uroporphyrin-III C-methyltransferase activity
Catalysis of the reaction: uroporphyrinogen III + 2 S-adenosyl-L-methionine = precorrin-2 + 2 S-adenosyl-L-homocysteine + H+.
Identifier: GO:0004851
Parent terms: is a C-methyltransferase activity; is a S-adenosylmethionine-dependent methyltransferase activity
